Organism: Homo sapiens
Source: ChEA3 tissue library, brain
Content: genes co-expressed with the factor in samples of this tissue

Co-expressed genes (300):
PTPRZ1, ITGB8, HNRNPDL, DBI, GPRASP3P1, TCP10L3, SDCBP, PON2, RP11-456P18.2, EYA4, SNRPGP10, H2AZ1, SLC35F1, NBPF14, TCF12, KLHDC8A, FABP7, DTHD1, CRB1, JAM2, MARCKS, SOX9, SALL3, SPON1, NBPF10,
IDH1, ELOVL2, SALL1, PTGFRN, NTN1, FZD3, SNCAIP, SRSF3, SMC3, DLG5, RDX, HAT1, SEPTIN2, HMGB1, DDR1, IGDCC4, PTN, TOX3, SRRM1, POU3F2, EDNRB, CHD7, NHSL1, VEZF1, CBX3P3,
ADAMTS3, MKI67, CH17-39B16.5, MIR9-1HG, CHD9, TSPAN11, TGIF1, SPATA6, CHST9, CTC-563A5.4, MAP3K1, PLCE1, CRISPLD1, INSL6, C6orf62, VANGL2, ANGPTL1, TRIB2, RFTN2, ANKFN1, SLC1A3, SOX6, EPCIP, CDCA7L, SOX2,
CDCA7, PDE3A, HMGN2, CFC1, LRRC3C, C3orf70, SRGAP2C, ZEB1, KRTAP5-11, SRGAP2B, MSI1, CELSR1, CDK1, SLC15A2, NASP, PCLAF, SEPTIN11, RBMX, PCCB, NUSAP1, REV3L, USP3, LDHAL6CP, NPAS3, ZNF93,
HMGCS1, ILDR2, ANKRD10, ECI2, ABCA1, CKAP2, HEATR5A, RFX2, MOB1B, PLEKHH2, CCND2, MSI2, RP11-3B12.4, NBPF19, CENPK, HOPX, WSCD1, LIPG, CD99, EFNB3, TOP2A, TMPO, DECR1, BCHE, KIF11,
AASS, RRAGD, CA14, CEP162, SRSF6, TOX, SETBP1, REEP3, OR4A16, CARD8, SRSF10, MAK, THOC2, WIZ, OR4A11P, WSB1, RBM4, EZH2, ZNF532, CTC-461H2.2, SUPT20H, CXCR4, NUP107, SEMA5B, MDP1,
UGT2A1, AC073850.6, TEAD1, TRIM24, TECRL, HNRNPA2B1, SYNE2, WEE1, ACSM2B, LRIG1, NES, CFC1B, WDFY2, ADGRG1, NDC80, KCTD9, RND3, PHF21A, BAZ1A, DNAH11, RP11-93O14.1, RP11-460G11.2, TUBA1A, TIA1, UBE2T,
HNRNPC, UBA6, GAREM2, ARHGEF26, ETV1, F2R, HMGB2, NONO, DBF4, ANTXR1, RP3-363L9.1, SEMA5A, FAM111A, HNRNPR, PAXBP1, GTF2H2C, GNB4, DDX5, PBK, GOLGA6L22, TEX35, GTF2IP13, QARS, ADH5, RASSF10,
FANCI, VWA3B, IFT81, RP11-475D10.5, AC062016.2, GNG5, TCF7L1, RBPJ, FAUP2, GAD1, RP11-11A9.1, B3GALT1, SLFN12L, OR4N4, SOX4, BMPR1B, AC092578.1, ENKUR, RP11-747H7.1, FBLN5, AKAP13, RANP9, ZSCAN5A, AC012078.2, BEST3,
SDK1, ZNF174, SMOC1, EFCAB3, CKS2, FGFR1, TET1, HIP1, CTD-2105E13.6, SGO2, RRM1, GAS2L3, POU3F4, MTAP, RFX3, SLITRK2, ZNF426, VTA1, OR2Q1P, RDH16, GARIN3P1, NXN, ZNF195, MTTP, QKI,
ANKRD45, FOXA1, CLEC2D, NFIA, RP11-234P3.2, PRCP, RSPRY1, CDK6, RP11-98F19.1, TRMT112P5, POLR1H, KRTAP19-3, CCR12P, LBR, OR51A9P, WDR35, MOXD1, TSPAN6, SP8, RP11-1324A7.2, RP11-326C3.4, CREB5, CNGA3, OR6C69P, RP11-52M17.1,
PCNA, EFHC1, KNL1, ASPM, RP11-1396O13.22, CSPG4P5, AC073072.6, PAICS, FBXO32, AC137527.2, RP11-497J7.4, CKAP2L, TMEM60, RP11-344N17.3, NUF2, CACNB2, ANKHD1, RP11-338I24.1, ESCO2, BOC, LILRP2, STMP1, CASP1P2, RP11-666F17.2, TOB1

Transcription factor: RFX4 (regulatory factor X4)
